Organism: Caenorhabditis elegans
Source: WormEnrichr library Coexpression Predicted GO Biological Process 2018
Set type: genes predicted for the term from their co-expression with genes already linked to it

Genes (93):
act-2, alg-2, amx-1, ani-1, apr-1, asd-1, bub-3, cam-1, capg-1, capg-2, ccr-4, cdc-25.2, cdh-4, cdk-1, cdl-1, ced-9, chd-3, coh-1, cyb-1, cyk-4, div-1, dpy-28, dscc-1, dsh-2, efl-1,
emb-5, ergo-1, fzy-1, gon-4, hcf-1, hcp-6, hel-1, hmp-2, hsr-9, icp-1, isw-1, jmjd-2, kle-2, let-418, lex-1, lin-35, lin-53, lin-54, lin-65, mcd-1, mcm-10, mcm-4, mcm-7, mep-1, mes-4,
mis-12, mrg-1, mtm-3, nasp-2, npp-10, npp-3, npp-8, nrde-3, patr-1, pbrm-1, pcn-1, phf-10, pig-1, plk-1, pole-1, pqe-1, pri-1, prp-19, prp-8, rnr-1, sdc-1, sftb-1, skp-1, spt-16, srgp-1,
sup-17, sur-2, swsn-2.2, T19H12.2, tam-1, tba-1, tba-2, tim-1, tlk-1, top-2, ubq-1, ubr-5, ulp-2, unc-40, unc-71, wdr-5.1, xpo-1, zen-4

Set: embryonic digestive tract morphogenesis (GO:0048557)
